# glycogen storage disease VII

Organism: Rattus norvegicus
Source: Alliance of Genome Resources disease annotations
Evidence codes: IEA electronic annotation

A glycogen storage disease that is characterized by exercise intolerance, muscle cramping, exertional myopathy, and compensated hemolysis and that has material basis in homozygous or compound heterozygous mutation in the PFKM gene, which encodes muscle phosphofructokinase, on chromosome 12q13.

Associated genes (2):
- Pfkm (phosphofructokinase, muscle): implicated via orthology, IEA based on PFKM (Hsa), Pfkm (Mmu)
- Hif1a (hypoxia inducible factor 1 subunit alpha): implicated via orthology, IEA based on Hif1a (Mmu)

Identifier: DOID:11721
Synonyms: glycogenosis 7; Glycogen storage disease 7; glycogen storage disease type VII; GSD7; GSD VII; muscle phosphofructokinase deficiencies
Parent terms: is a autosomal recessive disease; is a glycogen storage disease; is a muscular dystrophy
